Organism: Mus musculus
Source: Alliance of Genome Resources disease annotations
Evidence codes: IEA electronic annotation; TAS traceable author statement

Associated genes (1):
- Crx: implicated, TAS (Crx<em1Smgc>) PMID:37963072; TAS (Crx<rd23>) | implicated via orthology, IEA based on CRX (Hsa)

Disease: cone-rod dystrophy 2
A cone-rod dystrophy that has material basis in heterozygous mutation in the CRX gene on chromosome 19q13.
Identifier: DOID:0111005
Synonyms: CORD2; CRD2; RCRD2; retinal cone-rod dystrophy 2
Parent terms: is a cone-rod dystrophy; is a retinitis pigmentosa
